# L-ornithine transmembrane transport

Organism: Canis lupus familiaris
Source: Gene Ontology annotations
Aspect: biological process
Evidence codes: IBA biological aspect of ancestor; IEA electronic annotation

The directed movement of L-ornithine across a membrane.

Genes annotated directly (3):
- SLC25A2 (solute carrier family 25 member 2): involved in, IEA
- SLC7A1 (solute carrier family 7 member 1): involved in, IBA; IEA
- SLC7A2 (solute carrier family 7 member 2): involved in, IBA; IEA

Further genes annotated to more specific terms (2):
- SLC25A15 (solute carrier family 25 member 15)
- SLC25A29 (solute carrier family 25 member 29)

Identifier: GO:1903352
Parent terms: is a ornithine transport; is a L-alpha-amino acid transmembrane transport
Child terms with annotated genes: mitochondrial L-ornithine transmembrane transport (3)
